Set: KCND3
Species: Homo sapiens
Database: Harmonizome dataset Pathway Commons Protein-Protein Interactions
Description: potassium channel, voltage gated Shal related subfamily D, member 3. Voltage-gated potassium (Kv) channels represent the most complex class of voltage-gated ion channels from both functional and structural standpoints. Their diverse functions include regulating neurotransmitter release, heart rate, insulin secretion, neuronal excitability, epithelial electrolyte transport, smooth muscle contraction, and cell volume. Four sequence-related potassium channel genes - shaker, shaw, shab, and shal - have been identified in Drosophila, and each has been shown to have human homolog(s). This gene encodes a member of the potassium channel, voltage-gated, shal-related subfamily, members of which form voltage-activated A-type potassium ion channels and are prominent in the repolarization phase of the action potential. This member includes two isoforms with different sizes, which are encoded by alternatively spliced transcript variants of this gene. [provided by RefSeq, Jul 2008] (NCBI Entrez Gene Database, 3752)
Link: http://www.ncbi.nlm.nih.gov/gene/3752
Set type: interacting protein
Association: protein-protein associations from low-throughput or high-throughput protein-protein interaction data
Measurement: association by data aggregation

Genes (28):
- AUP1 (AUP1 lipid droplet regulating VLDL assembly factor)
- CDK1 (cyclin dependent kinase 1)
- NAP1L1 (nucleosome assembly protein 1 like 1)
- NONO (non-POU domain containing octamer binding)
- HSPA5 (heat shock protein family A (Hsp70) member 5)
- KCNIP2 (potassium voltage-gated channel interacting protein 2)
- EMD (emerin)
- RCN2 (reticulocalbin 2)
- TUBB2A (tubulin beta 2A class IIa)
- CNBP (CCHC-type zinc finger nucleic acid binding protein)
- SRC (SRC proto-oncogene, non-receptor tyrosine kinase)
- RUVBL1 (RuvB like AAA ATPase 1)
- NDUFS2 (NADH:ubiquinone oxidoreductase core subunit S2)
- EWSR1 (EWS RNA binding protein 1)
- LBR (lamin B receptor)
- UQCRC2 (ubiquinol-cytochrome c reductase core protein 2)
- DDB1 (damage specific DNA binding protein 1)
- VPS4A (vacuolar protein sorting 4 homolog A)
- DPP10 (dipeptidyl peptidase like 10)
- G3BP1 (G3BP stress granule assembly factor 1)
- TUBA1B (tubulin alpha 1b)
- HNRNPF (heterogeneous nuclear ribonucleoprotein F)
- XRCC5 (X-ray repair cross complementing 5)
- CUX1 (cut like homeobox 1)
- HSPA8 (heat shock protein family A (Hsp70) member 8)
- XRCC6 (X-ray repair cross complementing 6)
- PYCR2 (pyrroline-5-carboxylate reductase 2)
- RAPGEF5 (Rap guanine nucleotide exchange factor 5)
